Organism: Danio rerio
Source: Gene Ontology annotations
Aspect: biological process
Evidence codes: IBA biological aspect of ancestor; IDA direct assay; IEA electronic annotation; IEP expression pattern; IGI genetic interaction; IMP mutant phenotype; ISS sequence or structural similarity

Genes annotated directly (120):
- phf8 (PHD finger protein 8): acts upstream of or within, IMP PMID:20622853 | involved in, IMP PMID:20622853; IEA
- bicdl1 (BICD family like cargo adaptor 1): acts upstream of or within, IMP PMID:20360680
- phox2a (paired like homeobox 2A): acts upstream of or within, IGI with tfap2a PMID:14534139
- nes (nestin): acts upstream of or within, IMP PMID:20174467 | involved in, IMP PMID:20174467
- kdm6al (lysine (K)-specific demethylase 6A, like): acts upstream of or within, IMP PMID:25972376
- maza (MYC-associated zinc finger protein a (purine-binding transcription factor)): acts upstream of or within, IMP PMID:22566537
- exosc5 (exosome component 5): acts upstream of or within, IMP PMID:32504085
- otpb (orthopedia homeobox b): acts upstream of or within, IGI with ZFIN:ZDB-CRISPR-200811-1, ZFIN:ZDB-CRISPR-200811-2 PMID:38492733
- kctd15a (potassium channel tetramerization domain containing 15a): acts upstream of or within, IGI with ZFIN:ZDB-GENO-180711-4 PMID:29216270
- lamc1 (laminin subunit gamma 1): acts upstream of or within, IMP PMID:9007234; IMP PMID:9007238
- fgf8a (fibroblast growth factor 8a): acts upstream of or within, IMP PMID:12843251
- mapk3 (mitogen-activated protein kinase 3): acts upstream of or within, IMP PMID:22566537
- hcfc1a (host cell factor C1a): acts upstream of or within, IMP PMID:32522152
- uba2 (ubiquitin-like modifier activating enzyme 2): acts upstream of or within, IMP PMID:34040189
- znf703 (zinc finger protein 703): acts upstream of or within, IEP PMID:14550789; IMP PMID:14550789
- shha (sonic hedgehog signaling molecule a): acts upstream of or within, IMP PMID:12843251
- acvr1l (activin A receptor, type 1 like): acts upstream of or within, IMP PMID:14648845
- prkci (protein kinase C, iota): acts upstream of or within, IMP PMID:19051268
- slc18a2 (solute carrier family 18 member 2): acts upstream of or within, IMP PMID:34403568
- pou4f3 (POU class 4 homeobox 3): acts upstream of or within, IEP PMID:15042710
- chd1l (chromodomain helicase DNA binding protein 1 like): acts upstream of or within, IMP PMID:39079955
- kdm6a (lysine demethylase 6A): acts upstream of or within, IMP PMID:25972376
- kirrel2 (kirre like nephrin family adhesion molecule 2): acts upstream of or within, IMP PMID:22099175
- scgn (secretagogin, EF-hand calcium binding protein): acts upstream of or within, IMP PMID:25533962; IMP PMID:32156735
- tal2 (T-cell acute lymphocytic leukemia 2): acts upstream of or within, IEP PMID:14678833
- cdh2 (cadherin 2, type 1, N-cadherin (neuronal)): acts upstream of or within, IMP PMID:15593329
- ypel3 (yippee-like 3): acts upstream of or within, IMP PMID:22566537
- slc2a3a (solute carrier family 2 member 3a): acts upstream of or within, IMP PMID:24529979
- tbc1d23 (TBC1 domain family, member 23): acts upstream of or within, IMP PMID:28823706
- eif3hb (eukaryotic translation initiation factor 3, subunit H, b): acts upstream of or within, IMP PMID:20503360
- trim69 (tripartite motif containing 69): acts upstream of or within, IGI with ZFIN:ZDB-MRPHLNO-080908-1, ZFIN:ZDB-MRPHLNO-160728-3 PMID:27050765; IMP PMID:27050765
- ppm1kb (protein phosphatase, Mg2+/Mn2+ dependent 1Kb): acts upstream of or within, IMP PMID:17374715
- kmt2d (lysine methyltransferase 2D): acts upstream of or within, IMP PMID:25972376
- ocrl (OCRL inositol polyphosphate-5-phosphatase): acts upstream of or within, IMP PMID:22210625
- yap1 (Yes1 associated transcriptional regulator): acts upstream of or within, IMP PMID:19393221
- rps4x (ribosomal protein S4 X-linked): acts upstream of or within, IMP PMID:17183665
- rpl36 (ribosomal protein L36): acts upstream of or within, IMP PMID:15593329
- gli1 (GLI family zinc finger 1): acts upstream of or within, IMP PMID:12620981
- psmb1 (proteasome 20S subunit beta 1): acts upstream of or within, IMP PMID:32129449
- bcas3 (BCAS3 microtubule associated cell migration factor): acts upstream of or within, IMP PMID:40481608
- fgf19 (fibroblast growth factor 19): acts upstream of or within, IMP PMID:16256099
- rpl10 (ribosomal protein L10): acts upstream of or within, IMP PMID:25316788
- tbx2b (T-box transcription factor 2b): acts upstream of or within, IMP PMID:16033799
- git1 (GIT ArfGAP 1): involved in, IEA; IBA
- hoxb5b (homeobox B5b): acts upstream of or within, IMP PMID:11440248
- ppp4ca (protein phosphatase 4, catalytic subunit a): acts upstream of or within, IMP PMID:22566537
- hdc (histidine decarboxylase): acts upstream of or within, IMP PMID:21885652
- psen1 (presenilin 1): acts upstream of or within, IMP PMID:19563801; IMP PMID:23345232
- pbx2 (pre-B-cell leukemia homeobox 2): acts upstream of or within, IMP PMID:12431378 | involved in, IBA
- asphd1 (aspartate beta-hydroxylase domain containing 1): acts upstream of or within, IMP PMID:22566537
- xpo1a (exportin 1 (CRM1 homolog, yeast) a): acts upstream of or within, IMP PMID:27699255
- mvp (major vault protein): acts upstream of or within, IMP PMID:22566537
- sez6l2 (seizure related 6 homolog (mouse)-like 2): acts upstream of or within, IMP PMID:22566537
- slc16a2 (solute carrier family 16 member 2): acts upstream of or within, IMP PMID:24693966; IMP PMID:24877564
- tlcd3ba (TLC domain containing 3Ba): acts upstream of or within, IMP PMID:22566537
- rab18b (RAB18B, member RAS oncogene family): involved in, IMP PMID:21473985
- zranb1b (zinc finger, RAN-binding domain containing 1b): acts upstream of or within, IGI with ZFIN:ZDB-MRPHLNO-151116-13, ZFIN:ZDB-MRPHLNO-151116-14 PMID:25533962
- ddx3xb (DEAD-box helicase 3 X-linked b): acts upstream of or within, IMP PMID:25533962
- hecw2a (HECT, C2 and WW domain containing E3 ubiquitin protein ligase 2a): acts upstream of or within, IMP PMID:33205896
- ap1m1 (adaptor related protein complex 1 subunit mu 1): acts upstream of or within, IGI with ZFIN:ZDB-MRPHLNO-140716-1, ZFIN:ZDB-MRPHLNO-140716-2 PMID:24123392; IMP PMID:24123392
- eif3ha (eukaryotic translation initiation factor 3, subunit H, a): acts upstream of or within, IMP PMID:20503360
- hdac1 (histone deacetylase 1): acts upstream of or within, IMP PMID:27458029
- gsc (goosecoid): acts upstream of or within, IGI with ZFIN:ZDB-MRPHLNO-060321-1, ZFIN:ZDB-MRPHLNO-060321-4 PMID:16364286
- bcl11ab (BCL11 transcription factor A b): acts upstream of or within, IMP PMID:27699255
- gnrh3 (gonadotropin-releasing hormone 3): acts upstream of or within, IMP PMID:16934393 | involved in, IBA
- znf143a (zinc finger protein 143a): acts upstream of or within, IMP PMID:31969120 | involved in, IEA
- med14 (mediator complex subunit 14): acts upstream of or within, IMP PMID:9007241
- snapin (SNAP associated protein): acts upstream of or within, IMP PMID:40930097
- lhx2b (LIM homeobox 2b): acts upstream of or within, IMP PMID:16226737
- rps15a (ribosomal protein S15a): acts upstream of or within, IMP PMID:17183665
- kif22 (kinesin family member 22): acts upstream of or within, IMP PMID:22566537
- sema4d (sema domain, immunoglobulin domain (Ig), transmembrane domain (TM) and short cytoplasmic domain, (semaphorin) 4D): acts upstream of or within, IMP PMID:23466355
- sfpq (splicing factor proline/glutamine-rich): acts upstream of or within, IMP PMID:17393485
- veph1 (ventricular zone expressed PH domain-containing 1): acts upstream of or within, IMP PMID:15388229
- cops6 (COP9 signalosome subunit 6): acts upstream of or within, IMP PMID:21425078
- pomgnt2 (protein O-linked mannose N-acetylglucosaminyltransferase 2 (beta 1,4-)): acts upstream of or within, IMP PMID:22958903
- etf1b (eukaryotic translation termination factor 1b): acts upstream of or within, IMP PMID:25533962
- ascl1b (achaete-scute family bHLH transcription factor 1b): acts upstream of or within, IEP PMID:12524185
- golga2 (golgin A2): acts upstream of or within, IMP PMID:26742501
- ca8 (carbonic anhydrase 8 (inactive)): acts upstream of or within, IMP PMID:38581205
- hoxb5a (homeobox B5a): acts upstream of or within, IMP PMID:11440248
- tsc22d3 (TSC22 domain family, member 3): acts upstream of or within, IMP PMID:23665588
- ap1m3 (adaptor related protein complex 1 subunit mu 3): acts upstream of or within, IMP PMID:24123392
- coro1a (coronin 1A): acts upstream of or within, IMP PMID:22566537
- tcf4 (transcription factor 4): acts upstream of or within, IMP PMID:21544580
- doc2a (double C2 domain alpha): acts upstream of or within, IMP PMID:22566537
- gas2l3 (growth arrest specific 2 like 3): acts upstream of or within, IMP PMID:25131197
- gper1 (G protein-coupled estrogen receptor 1): involved in, IDA PMID:23583372
- znf143b (zinc finger protein 143b): acts upstream of or within, IMP PMID:31969120 | involved in, IEA
- clp1 (cleavage factor polyribonucleotide kinase subunit 1): acts upstream of or within, IMP PMID:24766810 | involved in, IEA
- kctd15b (potassium channel tetramerization domain containing 15b): acts upstream of or within, IGI with ZFIN:ZDB-GENO-180711-4 PMID:29216270
- pagr1 (PAXIP1 associated glutamate-rich protein 1): acts upstream of or within, IMP PMID:22566537
- toe1 (target of EGR1, exonuclease): acts upstream of or within, IMP PMID:28092684
- capn1a (calpain 1, (mu/I) large subunit a): acts upstream of or within, IMP PMID:27153400
- chd8 (chromodomain helicase DNA binding protein 8): acts upstream of or within, IMP PMID:25294932 | involved in, IMP PMID:25294932; IBA
- vrk1 (VRK serine/threonine kinase 1): acts upstream of or within, IMP PMID:37429068
- kctd13 (potassium channel tetramerization domain containing 13): acts upstream of or within, IMP PMID:22566537; IMP PMID:22596160
- ralgapa1 (Ral GTPase activating protein catalytic subunit alpha 1): acts upstream of or within, IMP PMID:19733229
- klhl13 (kelch like family member 13): acts upstream of or within, IMP PMID:41159445
- ywhag1 (3-monooxygenase/tryptophan 5-monooxygenase activation protein, gamma polypeptide 1): acts upstream of or within, IMP PMID:20146355
- taok2a (TAO kinase 2a): acts upstream of or within, IMP PMID:22566537
- ddx46 (DEAD-box helicase 46): acts upstream of or within, IMP PMID:22442707
- cnnm2b (cyclin and CBS domain divalent metal cation transport mediator 2b): acts upstream of or within, IMP PMID:24699222
- thnsl2 (threonine synthase-like 2): acts upstream of or within, IMP PMID:25533962
- pals1a (protein associated with LIN7 1, MAGUK p55 family member a): acts upstream of or within, IMP PMID:15593329; IMP PMID:15788456; IMP PMID:19051268 | involved in, IEA
- pycr1b (pyrroline-5-carboxylate reductase 1b): acts upstream of or within, IMP PMID:25865492
- gabarapa (GABA type A receptor-associated protein a): acts upstream of or within, IMP PMID:20111057
- mib1 (MIB E3 ubiquitin protein ligase 1): acts upstream of or within, IMP PMID:21688347
- psen2 (presenilin 2): acts upstream of or within, IMP PMID:19563801
- zranb1a (zinc finger, RAN-binding domain containing 1a): acts upstream of or within, IGI with ZFIN:ZDB-MRPHLNO-151116-13, ZFIN:ZDB-MRPHLNO-151116-14 PMID:25533962
- tbcd (tubulin folding cofactor D): acts upstream of or within, IMP PMID:27807845
- katnb1 (katanin regulatory subunit B1): acts upstream of or within, IMP PMID:25521379
- pou5f3 (POU domain, class 5, transcription factor 3): acts upstream of or within, IMP PMID:11861475; IMP PMID:15593329
- pcsk7 (proprotein convertase subtilisin/kexin type 7): acts upstream of or within, IMP PMID:24178295
- tasp1 (taspase, threonine aspartase, 1): acts upstream of or within, IMP PMID:35512351
- dmbx1a (diencephalon/mesencephalon homeobox 1a): involved in, IEP PMID:12142024
- amigo1 (adhesion molecule with Ig like domain 1): acts upstream of or within, IGI with ZFIN:ZDB-MRPHLNO-110729-7 PMID:21527633 | involved in, IBA
- kif14 (kinesin family member 14): acts upstream of or within, IMP PMID:30388224
- bdnf: acts upstream of or within, IEP PMID:9641529
- ogg1 (8-oxoguanine DNA glycosylase): acts upstream of or within, IMP PMID:24075420

Genes annotated directly: involved in, IBA (41):
atxn1b, atxn1l, cdk5r1b, cntn1a, cntn3a.2, cntn3b, emx1, grhl2a, l1camb, lmtka, mast1a, mast1b, meis2a, nipbla, nipblb, nrg1, pax6a, pax6b, pbx1b, pbx3a, rab3gap1, rtn1b, rtn2a, rtn3, sdk1b,
si:dkeyp-92c9.2, sox14, sox19a, sox19b, sox1a, sox1b, sox2, sox21a, sox21b, sox3, tmx2a, tmx2b, vax1, vax2, zmp:0000000926, znf335

Genes annotated directly: involved in, ISS (4):
arnt2 bag6l bsx ier3ip1

Genes annotated directly: involved in, IEA (14):
apoda.1 apoda.2 fgfr1a fgfr2 git2a git2b kdm7aa kdm7ab phf2 pou3f1 pou3f2b pou3f3a pou3f3b znf76

Further genes annotated to more specific terms (208):
spaw alcamb coq8b cetn4 lhx1a tbxta syngap1b wnt8a zic4 gpr101 sec24c bmi1a rnf152 sbno2a crppa hgfa snx14 taok2b tcf7l1a six1b med12 pcare1 dpysl2b taf1 pafah1b1b
csrnp1b bmi1b anos1a dixdc1a snx27a pafah1b1a pcdh19 ift54 ccdc32 kcnh1b znfl1g mast3b npas4a fgf3 shhb ctnna2 clpb brf1b fzd3a gmds nlk2 tars2 tcf7l2 yaf2 cep290
fsta en2b mdga2a lgr4 dlb nr2f1a btbd3b reln pgap3 wnt5b tfap2a wnt10b agtpbp1 wnt4 rfng her11 rbm7 thraa stub1 wls ascl1a mixl1 disp1 dand5 otx2a
sall1a msi2b neurog1 prox1a foxl2b otx1 en2a hoxb1b kcnh1a nr2f2 roraa znf536 ndnf srrm4 fezf2 mettl3 znf503 lhx8b tango2 neurod4 ptpro vangl2 fn1a rarab cyp26a1
chmp1a cyp26b1 sec24d zgc:110006 hnf1ba slbp prop1 cfdp1 pitx2 draxinb foxh1 snf8 wnt1 cep55l lhx5 prickle1b znfl1b myh10 tdgf1 sema3d zdhhc16a sall3b dicer1 axin1 rest
klc1a dzip1 myh9b otud4 slc7a6os lmo4la mafba arl13b dpysl3 daam1a lef1 atg4da dcc raraa sim1a ulk2 epha4a dla nr6a1b atoh1c dmrta2 arxa etv5b vsx1 mast3a
oxtra cnpy1 nsfa rnf216 nin tcf7 med17 pitx3 ncor1 kcnb1 nr2f1b notch1a bco1 nr6a1a prdm13 tsen54 kcng4b gdnfa efnb2a btbd3a nr2e3 pard3ab chl1a med29 rax
draxina acvr2aa tcf7l1b grhl3 lmx1bb cenpf egr2b rp1l1a apc mettl14 lhx4 fxr1 srpk3 spry4 atxn7 exoc7 fgf8b ptprsa cdc42se1 dmbx1b prmt8b greb1 fgf16 ptf1a paqr5b
otx2b wif1 notch1b lhx9 hoxb1a smo cars2 atp1a3a

GO term: brain development
The process whose specific outcome is the progression of the brain over time, from its formation to the mature structure. Brain development begins with patterning events in the neural tube and ends with the mature structure that is the center of thought and emotion. The brain is responsible for the coordination and control of bodily activities and the interpretation of information from the senses (sight, hearing, smell, etc.).
Identifier: GO:0007420
Parent terms: is a animal organ development; part of central nervous system development; part of head development
Child terms with annotated genes: ventricular system development (22); forebrain development (101); midbrain development (34); hindbrain development (100); midbrain-hindbrain boundary development (31); brain segmentation (8); brain morphogenesis (19)
